Organism: Mus musculus
Source: Gene Ontology annotations
Aspect: molecular function
Evidence codes: IBA biological aspect of ancestor; IDA direct assay; IEA electronic annotation; ISO sequence orthology; ISS sequence or structural similarity

Genes annotated directly (2):
- Ntsr1: enables, IEA; ISS; IBA; ISO
- Ntsr2: enables, IDA PMID:8795617; IEA; IBA

GO term: G protein-coupled neurotensin receptor activity
Combining with the tridecapeptide neurotensin to initiate a G-protein mediated change in cell activity. A G-protein is a signal transduction molecule that alternates between an inactive GDP-bound and an active GTP-bound state.
Identifier: GO:0016492
Synonyms: G protein coupled neurotensin receptor activity; G-protein coupled neurotensin receptor activity; neurotensin receptor activity, G protein coupled; neurotensin receptor activity, G-protein coupled
Parent terms: is a neuropeptide receptor activity
